Gene set: Parkinson's disease in mother 20110 11
Species: Homo sapiens
Database: Enrichr library UK Biobank GWAS v1
Set type: genes mapped to variants associated with a trait
Resource: https://www.ukbiobank.ac.uk/tag/gwas/

Genes (9):
FRY CRHR1 NSF WDPCP ARL17B KANSL1 WNT3 PLEKHM1 RPRD1B
